hypogonadotropic hypogonadism 4 with or without anosmia
Homo sapiens, Rat Genome Database disease ontology annotations

A hypogonadotropic hypogonadism that has material basis in heterozygous mutation in the prokineticin-2 gene (PROK2) on chromosome 3p13, sometimes in association with mutation in another gene.

Identifier: DOID:0090077
Synonyms: HH4; Kallmann syndrome 4; PROK2-RELATED CONDITION
Parent terms: is a autosomal dominant disease; is a Kallmann syndrome
Evidence codes: IAGP association of genotype and phenotype

Genes annotated directly (1):
- PROK2 (prokineticin 2): IAGP from ClinVar; IAGP from OMIM; IAGP from ClinVar PMID:16199547; 6 more
